Organism: Drosophila melanogaster
Source: FlyBase phenotype annotations (phenotypic class, or the anatomical structure affected)

Genes whose perturbation gives this phenotype (12):
- fs(2)E7 (female sterile (2) E7): fs(2)E7<1>
- dec (defective chorion): dec<29> PMID:12648483
- CG33223 (uncharacterized protein): dec2<1> (maternal effect) PMID:37508432; dec2<1> PMID:11819114
- polybromo (polybromo): polybromo<Δ86> PMID:18573871
- Fs(2)Ugr (Female sterile (2) Ugra): Fs(2)Ugr<1>
- grk (gurken): grk<+t9> PMID:9409680
- ndl (nudel): ndl<3> PMID:10625559; ndl<6> PMID:10625559; ndl<1> PMID:10625559; 1 more
- fs(1)N (female sterile (1) Nasrat): fs(1)N<13>; fs(1)N<4> PMID:2123163; fs(1)N<9> PMID:2123163; 6 more
- fs(1)M3 (female sterile (1) M3): fs(1)M3<12-1365> PMID:2123163; fs(1)M3<12-333> PMID:2123163; fs(1)M3<hd73> PMID:2123163; 3 more
- yellow-g (yellow-g): yellow-g<EY01493> PMID:14723854
- ecd (ecdysoneless): ecd<1>
- Cad99C (Cadherin 99C): Cad99C<120B> PMID:16507588; Cad99C<57A> PMID:16507588; Cad99C<21-9> PMID:16260500; 4 more

Phenotype: vitelline membrane
A protective layer that is apposed to the oocyte and forms part of the eggshell. It is surrounded by a thin wax layer, followed by the inner chorionic layer. The vitelline membrane is approximately 300nm wide, and appears as a continuous granular layer without evident substructure.
Identifier: FBbt:00000042
Parent terms: is a acellular anatomical structure; part of egg
